# regulation of tissue remodeling

Organism: Homo sapiens
Source: Harmonizome dataset GO Biological Process Annotations 2025
Set type: biological process
Association: gene-biological process associations from curated gene annotations
Measurement: association by literature curation

Any process that modulates the frequency, rate, or extent of tissue remodeling. (Gene Ontology, GO_0034103)

Genes (20):
LEP IL12B IL23A SUCO DDR2 IL15 MDK LEPROT IL2 IL18 HAND2 SYT7 TGFB1 CST3 IL21 THBS4 RUNX1 GPNMB FLT4 CEACAM1

Link: http://amigo.geneontology.org/amigo/term/GO:0034103
